Disease: Drug Dependence
Species: Homo sapiens
Database: DisGeNET, all sources
UMLS: C1510472
Class: Mental or Behavioral Dysfunction

Score 0.3 or more (115):
DRD2 OPRM1 CNR1 OPRD1 FAAH SLC6A4 CHRM2 GRM7 NRCAM NRXN3 ADARB2 ATP1B1 CDH13 CFTR CHRNA5 CYP2D6 DDX1 DNAH8 DOCK1 DSCAM EHHADH ETV6 FHIT GRIA4 GRIK2
GRM5 INSR AFF3 ABLIM1 MSRA MYO6 NPY PBX1 PDE1C PMAIP1 PRKCE PRKCH QSOX1 RAD51B SLC10A2 SLC22A3 EIPR1 CSRP3 BCAR3 MKNK1 PRPF4 PIWIL1 AKAP7 CXCL14 CHD1L
SLK FARP1 PATJ ABCC4 KLF12 PLA2R1 LIMCH1 SAMD4A XPO6 FKBP15 SYNE1 RHBDD3 TIAM2 FAM184B CTNNA3 CD274 NME7 POLR1D SLC45A2 MPC1 CHCHD3 APPL2 CCDC91 PACS1 FRMD4A
WDR11 PARVA MYO5C TENM2 GBA3 XYLT1 CSMD1 CDCP1 PCDH15 FAM184A ZNF385D TTC21B THSD4 SEMA6D CSRNP3 ZNF606 FHOD3 COLEC12 LRMDA RTL6 HYCC1 AGBL4 ZNF804A CADPS2 SLC2A13
XKR4 CSMD3 ANO4 BPIFA2 MACROD2 MPP7 SPMIP5 LDLRAD3 OR51E1 C19orf18 ZNF366 CERS6 HSPA12A TMPRSS7 C5orf63

Score 0.1 to 0.3 (2):
BDNF OPRK1

Score below 0.1, mostly text-mined (131):
SLC6A3, HCRT, DRD3, GABRA2, TAAR1, CREB1, CRH, DRD1, GRM2, HTR2C, PDYN, PER2, CARTPT, PPP1R1B, ADH4, ALK, CDK5, DRD4, EPHB2, GDNF, HINT1, HTR1A, MAOA, MET, OPRL1,
PNOC, MAPK1, RASGRF2, SLC1A2, TRPV1, HOMER1, MGLL, ANKK1, ACHE, ACTB, ADH1B, ALDH2, AR, ARG1, AVP, BRAF, CHRNA2, CHRNA4, CREM, CRHR1, CYBB, CYP1A2, CYP2E1, CYP3A4, DECR1,
DRD5, EGFR, FGF2, GAD1, GCG, GHSR, GPX1, GRIN1, GRIN2A, GRIN2B, GRM3, GSTP1, HMGB1, HTN1, HTR1B, KCNN1, MDH2, MITF, MMP9, MSN, NCAM1, NGF, NNMT, NPAS2, NPM1,
NPTX2, ABCB1, PIK3CA, PIK3CB, PIK3CD, PIK3CG, POMC, PPARG, MAP2K7, PSMB6, PTPRB, RET, SGK1, SLC1A3, SLC18A2, SNCA, TBP, TLR4, VIS1, WAS, YY1, NR1I2, HTR3B, PPIG, ABCG2,
ATG5, MAGED1, CLOCK, PUM3, ATG7, HEXIM1, C1QL1, GPR83, JTB, PLCB1, ARC, DISC1, HPGDS, PCSK1N, TMEM97, DLL1, GAL, TTC12, OXR1, LIN7C, SLC17A6, TINAGL1, EFHD2, GRIN3A, OR2AG1,
TSPAN33, CPP, MARCHF11, BDNF-AS, C20orf181, LINC02210-CRHR1
